C2CD6 (Homo sapiens): relations recorded in curated interaction databases

C2CD6 interacts with ACACB (BioGRID) [PMID 33961781]; ACOT11 (IntAct/BioGRID) [PMID 32296183]; ACTN3 (IntAct/BioGRID) [PMID 32296183]; ANKK1 (IntAct/BioGRID) [PMID 32296183]; AP2B1 (IntAct/BioGRID) [PMID 32296183]; BBS4 (IntAct/BioGRID) [PMID 32296183]; BRCA1 (BioGRID) [PMID 25184681]; CARD9 (IntAct/BioGRID) [PMID 25416956]; CCDC172 (IntAct/BioGRID) [PMID 32296183]; CCDC57 (IntAct/BioGRID) [PMID 32296183]; CCDC85B (IntAct/BioGRID/HPRD) [PMID 16189514]; CDK7 (BioGRID) [PMID 36042349]; CDR2 (IntAct/BioGRID) [PMID 25416956]; CHCHD3 (IntAct/BioGRID) [PMID 32296183]; CNOT11 (IntAct/BioGRID) [PMID 32296183]; CT55 (IntAct/BioGRID) [PMID 32296183]; DISC1 (IntAct/BioGRID) [PMID 32296183]; DNAJA3 (IntAct/BioGRID) [PMID 25416956]; FAM217B (IntAct/BioGRID) [PMID 32296183]; FHL2 (IntAct/BioGRID) [PMID 32296183]; GOLGA2 (IntAct/BioGRID) [PMID 25416956, 32296183]; GPRASP3 (IntAct/BioGRID) [PMID 32296183]; GRAMD4 (IntAct/BioGRID) [PMID 32296183]; H1-2 (IntAct/BioGRID) [PMID 30021884]; HAP1 (IntAct/BioGRID) [PMID 32296183].
C2CD6 interacts with HERC2 (BioGRID) [PMID 33961781]; HNRNPD (IntAct/BioGRID) [PMID 30021884]; HSF2BP (IntAct/BioGRID) [PMID 32296183]; HSP90B1 (IntAct/BioGRID) [PMID 30021884]; HSPB8 (IntAct/BioGRID) [PMID 32296183]; IKZF3 (IntAct/BioGRID) [PMID 32296183]; JRK (IntAct/BioGRID) [PMID 32296183]; KIFC3 (IntAct/BioGRID) [PMID 32296183]; KRT13 (IntAct/BioGRID) [PMID 25416956]; KRT15 (IntAct/BioGRID) [PMID 25416956]; KRT31 (IntAct/BioGRID) [PMID 25416956, 32296183]; KRT40 (IntAct/BioGRID) [PMID 25416956]; KRT75 (IntAct/BioGRID) [PMID 32296183]; LHX1 (IntAct/BioGRID) [PMID 32296183]; LHX3 (IntAct/BioGRID) [PMID 32296183]; LZTS2 (IntAct/BioGRID) [PMID 32296183]; MAP1A (BioGRID) [PMID 33961781]; MAP9 (BioGRID) [PMID 33961781]; MCM6 (IntAct/BioGRID/HPRD) [PMID 16189514]; MCRS1 (IntAct/BioGRID) [PMID 32296183]; MEAF6 (IntAct/BioGRID) [PMID 32296183]; MEOX1 (IntAct/BioGRID) [PMID 32296183]; MIPOL1 (IntAct/BioGRID) [PMID 32296183]; MTUS2 (IntAct/BioGRID) [PMID 25416956]; NR5A1 (IntAct/BioGRID) [PMID 32296183].
C2CD6 interacts with NUTM1 (BioGRID) [PMID 32296183]; PAX6 (IntAct/BioGRID) [PMID 32296183]; PDIA3 (IntAct/BioGRID) [PMID 30021884]; PIBF1 (BioGRID) [PMID 32296183]; PRKN (BioGRID) [PMID 35256949]; RNF8 (IntAct/BioGRID) [PMID 32296183]; SCYL1 (BioGRID) [PMID 33961781]; SPATA2 (IntAct/BioGRID) [PMID 32296183]; TACC3 (IntAct/BioGRID) [PMID 32296183]; TCP10L (IntAct/BioGRID) [PMID 32296183]; TEX11 (IntAct/BioGRID/HPRD) [PMID 16189514]; TFIP11 (IntAct/BioGRID) [PMID 25416956]; TLE5 (IntAct/BioGRID) [PMID 32296183]; TRAF1 (IntAct/BioGRID) [PMID 25416956]; TRAF2 (IntAct/BioGRID) [PMID 32296183]; TRIM23 (IntAct/BioGRID) [PMID 32296183]; TRIM54 (IntAct/BioGRID) [PMID 25416956]; TSSK3 (IntAct/BioGRID) [PMID 32296183]; UNC13B (BioGRID) [PMID 33961781]; VAC14 (IntAct/BioGRID) [PMID 32296183]; VIM (IntAct/BioGRID/HPRD) [PMID 16189514]; VPS52 (IntAct/BioGRID) [PMID 32296183]; ZNF474 (IntAct/BioGRID) [PMID 32296183]; ZNRD2 (IntAct/BioGRID/HPRD) [PMID 16189514].